# insulin-like growth factor I binding

Organism: Canis lupus familiaris
Source: Gene Ontology annotations
Aspect: molecular function
Evidence codes: IBA biological aspect of ancestor; IEA electronic annotation

Binding to insulin-like growth factor I.

Genes annotated directly (2):
- IGFBP5 (insulin like growth factor binding protein 5): enables, IEA
- ITGAV (integrin subunit alpha V): contributes to, IEA

Genes annotated directly: enables, IBA; IEA (4):
- IGFBP2 (insulin like growth factor binding protein 2)
- IGFBP3 (insulin like growth factor binding protein 3)
- IGFBP4 (insulin like growth factor binding protein 4)
- IGFBP6 (insulin like growth factor binding protein 6)

Identifier: GO:0031994
Synonyms: IGF-I binding
Parent terms: is a insulin-like growth factor binding
